resistance to chemicals: decreased (butan-1-ol)
Saccharomyces cerevisiae S288C, Saccharomyces Genome Database phenotype annotations

Parent terms: is a resistance to chemicals: decreased

Genes whose perturbation gives this phenotype (109):
- YBL094C: null, systematic mutation set, hypersensitive; unable to grow in the presence of 1% n-butanol; butanol sensitivity index (BSI) > 10 PMID:23552365
- ATP12 (ATP synthase complex assembly protein ATP12): null, systematic mutation set, able to grow but to lower density; n-butanol sensitivity index (BSI) between 2 and 10 PMID:23552365
- YGL072C: null, systematic mutation set, able to grow but to lower density; n-butanol sensitivity index (BSI) between 2 and 10 PMID:23552365
- RPL41B (60S ribosomal protein eL41 RPL41B): null, systematic mutation set, able to grow but to lower density; n-butanol sensitivity index (BSI) between 2 and 10 PMID:23552365
- THP2 (Thp2p): null, systematic mutation set PMID:23552365; null, systematic mutation set, hypersensitive; unable to grow in the presence of 1% n-butanol; butanol sensitivity index (BSI) > 10 PMID:23552365
- MPC1 (pyruvate transporter MPC1): null, systematic mutation set, able to grow but to lower density; n-butanol sensitivity index (BSI) between 2 and 10 PMID:23552365
- RRG9 (mitochondrial ribosome assembly protein RRG9): null, systematic mutation set, able to grow but to lower density; n-butanol sensitivity index (BSI) between 2 and 10 PMID:23552365
- SPT20 (Spt20p): null, systematic mutation set, able to grow but to lower density; n-butanol sensitivity index (BSI) between 2 and 10 PMID:23552365
- BRE5 (Bre5p): null, systematic mutation set PMID:23552365; null, systematic mutation set, hypersensitive; unable to grow in the presence of 1% n-butanol; butanol sensitivity index (BSI) > 10 PMID:23552365
- PRE9 (proteasome core particle subunit alpha 3): null, systematic mutation set PMID:23552365; null, systematic mutation set, hypersensitive; unable to grow in the presence of 1% n-butanol; butanol sensitivity index (BSI) > 10 PMID:23552365
- SEC28 (coatomer subunit epsilon): null, systematic mutation set PMID:23552365; null, systematic mutation set, hypersensitive; unable to grow in the presence of 1% n-butanol; butanol sensitivity index (BSI) > 10 PMID:23552365
- CDC10 (septin CDC10): null, systematic mutation set, able to grow but to lower density; n-butanol sensitivity index (BSI) between 2 and 10 PMID:23552365
- MDM34 (ERMES complex subunit MDM34): null, systematic mutation set, able to grow but to lower density; n-butanol sensitivity index (BSI) between 2 and 10 PMID:23552365
- GPH1 (glycogen phosphorylase): null, systematic mutation set, hypersensitive; unable to grow in the presence of 1% n-butanol; butanol sensitivity index (BSI) > 10 PMID:23552365
- STP22 (ubiquitin-binding ESCRT-I subunit protein STP22): null, systematic mutation set PMID:23552365; null, systematic mutation set, able to grow but to lower density; n-butanol sensitivity index (BSI) between 2 and 10 PMID:23552365
- SRB5 (Srb5p): null, systematic mutation set, able to grow but to lower density; n-butanol sensitivity index (BSI) between 2 and 10 PMID:23552365
- DHH1 (DExD/H-box ATP-dependent RNA helicase DHH1): null, systematic mutation set PMID:23552365; null, systematic mutation set, hypersensitive; unable to grow in the presence of 1% n-butanol; butanol sensitivity index (BSI) > 10 PMID:23552365
- GET2 (GET complex subunit GET2): null, systematic mutation set PMID:23552365; null, systematic mutation set, hypersensitive; unable to grow in the presence of 1% n-butanol; butanol sensitivity index (BSI) > 10 PMID:23552365
- YKL118W: null, systematic mutation set, hypersensitive; unable to grow in the presence of 1% n-butanol; butanol sensitivity index (BSI) > 10 PMID:23552365
- VMA2 (H(+)-transporting V1 sector ATPase subunit B): null, systematic mutation set PMID:26994074
- SOD1 (superoxide dismutase SOD1): null, systematic mutation set PMID:26994074
- CLC1 (clathrin light chain CLC1): null, systematic mutation set, able to grow but to lower density; n-butanol sensitivity index (BSI) between 2 and 10 PMID:23552365
- YDR157W (uncharacterized protein): null, systematic mutation set, hypersensitive; unable to grow in the presence of 1% n-butanol; butanol sensitivity index (BSI) > 10 PMID:23552365
- ANP1 (Anp1p): null, systematic mutation set PMID:23552365; null, systematic mutation set, hypersensitive; unable to grow in the presence of 1% n-butanol; butanol sensitivity index (BSI) > 10 PMID:23552365
- ADE57 (bifunctional aminoimidazole ribotide synthase/glycinamide ribotide synthase): null, systematic mutation set, able to grow but to lower density; n-butanol sensitivity index (BSI) between 2 and 10 PMID:23552365
- GPD2 (glycerol-3-phosphate dehydrogenase (NAD(+)) GPD2): null, systematic mutation set, hypersensitive; unable to grow in the presence of 1% n-butanol; butanol sensitivity index (BSI) > 10 PMID:23552365
- GND1 (phosphogluconate dehydrogenase (decarboxylating) GND1): null, systematic mutation set PMID:23552365; null, systematic mutation set, hypersensitive; unable to grow in the presence of 1% n-butanol; butanol sensitivity index (BSI) > 10 PMID:23552365
- MDM12 (ERMES complex subunit MDM12): null, systematic mutation set, able to grow but to lower density; n-butanol sensitivity index (BSI) between 2 and 10 PMID:23552365
- AEP3 (Aep3p): null, systematic mutation set, able to grow but to lower density; n-butanol sensitivity index (BSI) between 2 and 10 PMID:23552365
- OCH1 (initiation-specific alpha-1,6-mannosyltransferase): null, systematic mutation set, hypersensitive; unable to grow in the presence of 1% n-butanol; butanol sensitivity index (BSI) > 10 PMID:23552365
- VMA7 (H(+)-transporting V1 sector ATPase subunit F): null, systematic mutation set PMID:23552365; null, systematic mutation set, hypersensitive; unable to grow in the presence of 1% n-butanol; butanol sensitivity index (BSI) > 10 PMID:23552365
- PIH1 (Pih1p): null, systematic mutation set PMID:23552365; null, systematic mutation set, hypersensitive; unable to grow in the presence of 1% n-butanol; butanol sensitivity index (BSI) > 10 PMID:23552365
- HIR1 (Hir1p): null, systematic mutation set, able to grow but to lower density; n-butanol sensitivity index (BSI) between 2 and 10 PMID:23552365
- REG1 (protein phosphatase regulator REG1): null, systematic mutation set PMID:23552365; null, systematic mutation set, hypersensitive; unable to grow in the presence of 1% n-butanol; butanol sensitivity index (BSI) > 10 PMID:23552365
- RTG1 (Rtg1p): null, systematic mutation set, able to grow but to lower density; n-butanol sensitivity index (BSI) between 2 and 10 PMID:23552365
- POL32 (DNA polymerase delta subunit POL32): null, systematic mutation set PMID:23552365; null, systematic mutation set, hypersensitive; unable to grow in the presence of 1% n-butanol; butanol sensitivity index (BSI) > 10 PMID:23552365
- YGL042C: null, systematic mutation set, able to grow but to lower density; n-butanol sensitivity index (BSI) between 2 and 10 PMID:23552365
- SLA1 (cytoskeletal protein-binding protein SLA1): null, systematic mutation set PMID:23552365; null, systematic mutation set, hypersensitive; unable to grow in the presence of 1% n-butanol; butanol sensitivity index (BSI) > 10 PMID:23552365
- VPS65 (Dubious open reading frame; unlikely to encode a functional protein, based on available experimental and comparative sequence data; not conserved in closely related Saccharomyces species; 75% of ORF overlaps the verified gene SFH1; deletion causes a vacuolar protein sorting defect and blocks anaerobic growth): null, systematic mutation set, able to grow but to lower density; n-butanol sensitivity index (BSI) between 2 and 10 PMID:23552365
- EFG1 (Efg1p): null, systematic mutation set, hypersensitive; unable to grow in the presence of 1% n-butanol; butanol sensitivity index (BSI) > 10 PMID:23552365
- VPS34 (phosphatidylinositol 3-kinase VPS34): null, systematic mutation set PMID:23552365; null, systematic mutation set, hypersensitive; unable to grow in the presence of 1% n-butanol; butanol sensitivity index (BSI) > 10 PMID:23552365
- LYS4 (homoaconitate hydratase LYS4): null, systematic mutation set, able to grow but to lower density; n-butanol sensitivity index (BSI) between 2 and 10 PMID:23552365
- SER1 (O-phospho-L-serine:2-oxoglutarate transaminase): null, systematic mutation set, able to grow but to lower density; n-butanol sensitivity index (BSI) between 2 and 10 PMID:23552365
- VMA3 (H(+)-transporting V0 sector ATPase subunit c): null, systematic mutation set PMID:26994074
- BRO1 (Bro1p): null, systematic mutation set PMID:23552365; null, systematic mutation set, hypersensitive; unable to grow in the presence of 1% n-butanol; butanol sensitivity index (BSI) > 10 PMID:23552365
- CTF4 (chromatin-binding protein CTF4): null, systematic mutation set, able to grow but to lower density; n-butanol sensitivity index (BSI) between 2 and 10 PMID:23552365
- MRPL36 (mitochondrial 54S ribosomal protein bL31m MRPL36): null, systematic mutation set, able to grow but to lower density; n-butanol sensitivity index (BSI) between 2 and 10 PMID:23552365
- YNL198C: null, systematic mutation set, able to grow but to lower density; n-butanol sensitivity index (BSI) between 2 and 10 PMID:23552365
- UMP1 (Ump1p): null, systematic mutation set PMID:23552365; null, systematic mutation set, hypersensitive; unable to grow in the presence of 1% n-butanol; butanol sensitivity index (BSI) > 10 PMID:23552365
- YPL062W (uncharacterized protein): null, systematic mutation set, hypersensitive; unable to grow in the presence of 1% n-butanol; butanol sensitivity index (BSI) > 10 PMID:23552365
- GCR2 (Gcr2p): null, systematic mutation set, able to grow but to lower density; n-butanol sensitivity index (BSI) between 2 and 10 PMID:23552365
- MEH1 (Meh1p): null, systematic mutation set, able to grow but to lower density; n-butanol sensitivity index (BSI) between 2 and 10 PMID:23552365
- YNL171C: null, systematic mutation set, able to grow but to lower density; n-butanol sensitivity index (BSI) between 2 and 10 PMID:23552365
- ROX3 (Rox3p): null, systematic mutation set, hypersensitive; unable to grow in the presence of 1% n-butanol; butanol sensitivity index (BSI) > 10 PMID:23552365
- UBP3 (mRNA-binding ubiquitin-specific protease UBP3): null, systematic mutation set PMID:23552365; null, systematic mutation set, hypersensitive; unable to grow in the presence of 1% n-butanol; butanol sensitivity index (BSI) > 10 PMID:23552365
- ALD6 (aldehyde dehydrogenase (NADP(+)) ALD6): null, systematic mutation set PMID:23552365; null, systematic mutation set, hypersensitive; unable to grow in the presence of 1% n-butanol; butanol sensitivity index (BSI) > 10 PMID:23552365
- MAP1 (methionine aminopeptidase MAP1): null, systematic mutation set, hypersensitive; unable to grow in the presence of 1% n-butanol; butanol sensitivity index (BSI) > 10 PMID:23552365
- HPR1 (Hpr1p): null, systematic mutation set, hypersensitive; unable to grow in the presence of 1% n-butanol; butanol sensitivity index (BSI) > 10 PMID:23552365
- RQT4 (Rqt4p): null, systematic mutation set, able to grow but to lower density; n-butanol sensitivity index (BSI) between 2 and 10 PMID:23552365
- YMR326C: null, systematic mutation set, able to grow but to lower density; n-butanol sensitivity index (BSI) between 2 and 10 PMID:23552365
- YAF9 (YEATS domain-containing protein YAF9): null, systematic mutation set, able to grow but to lower density; n-butanol sensitivity index (BSI) between 2 and 10 PMID:23552365
- POC4 (Poc4p): null, systematic mutation set, able to grow but to lower density; n-butanol sensitivity index (BSI) between 2 and 10 PMID:23552365
- HOF1 (formin-binding protein HOF1): null, systematic mutation set, able to grow but to lower density; n-butanol sensitivity index (BSI) between 2 and 10 PMID:23552365
- HFI1 (Hfi1p): null, systematic mutation set, able to grow but to lower density; n-butanol sensitivity index (BSI) between 2 and 10 PMID:23552365
- SWI6 (transcriptional regulator SWI6): null, systematic mutation set PMID:23552365; null, systematic mutation set, hypersensitive; unable to grow in the presence of 1% n-butanol; butanol sensitivity index (BSI) > 10 PMID:23552365
- DID4 (ESCRT-III subunit protein DID4): null, systematic mutation set PMID:23552365; null, systematic mutation set, able to grow but to lower density; n-butanol sensitivity index (BSI) between 2 and 10 PMID:23552365
- GEP5 (Gep5p): null, systematic mutation set PMID:23552365; null, systematic mutation set, hypersensitive; unable to grow in the presence of 1% n-butanol; butanol sensitivity index (BSI) > 10 PMID:23552365
- SWI4 (SBF complex DNA-binding subunit SWI4): null, systematic mutation set, able to grow but to lower density; n-butanol sensitivity index (BSI) between 2 and 10 PMID:23552365
- BUD20 (Bud20p): null, systematic mutation set, hypersensitive; unable to grow in the presence of 1% n-butanol; butanol sensitivity index (BSI) > 10 PMID:23552365
- RPS24A (40S ribosomal protein eS24 RPS24A): null, systematic mutation set, able to grow but to lower density; n-butanol sensitivity index (BSI) between 2 and 10 PMID:23552365
- HOM2 (aspartate-semialdehyde dehydrogenase): null, systematic mutation set PMID:23552365; null, systematic mutation set, hypersensitive; unable to grow in the presence of 1% n-butanol; butanol sensitivity index (BSI) > 10 PMID:23552365
- FUM1 (fumarase FUM1): null, systematic mutation set, able to grow but to lower density; n-butanol sensitivity index (BSI) between 2 and 10 PMID:23552365
- YHR175W-A (uncharacterized protein): null, systematic mutation set, able to grow but to lower density; n-butanol sensitivity index (BSI) between 2 and 10 PMID:23552365
- UAF30 (Uaf30p): null, systematic mutation set, hypersensitive; unable to grow in the presence of 1% n-butanol; butanol sensitivity index (BSI) > 10 PMID:23552365
- ASR1 (ubiquitin-protein ligase ASR1): null, classical genetics, growth severely compromised PMID:15117954
- FYV5 (Fyv5p): null, systematic mutation set, able to grow but to lower density; n-butanol sensitivity index (BSI) between 2 and 10 PMID:23552365
- MSE1 (glutamate--tRNA ligase MSE1): null, systematic mutation set PMID:23552365; null, systematic mutation set, hypersensitive; unable to grow in the presence of 1% n-butanol; butanol sensitivity index (BSI) > 10 PMID:23552365
- GON7 (chromatin DNA-binding EKC/KEOPS complex subunit GON7): null, systematic mutation set, hypersensitive; unable to grow in the presence of 1% n-butanol; butanol sensitivity index (BSI) > 10 PMID:23552365
- RPN4 (stress-regulated transcription factor RPN4): null, classical genetics, YPD PMID:32157425
- GET1 (GET complex subunit GET1): null, systematic mutation set PMID:23552365; null, systematic mutation set, hypersensitive; unable to grow in the presence of 1% n-butanol; butanol sensitivity index (BSI) > 10 PMID:23552365
- LTV1 (ribosome biogenesis protein LTV1): null, systematic mutation set, hypersensitive; unable to grow in the presence of 1% n-butanol; butanol sensitivity index (BSI) > 10 PMID:23552365
- MFT1 (Mft1p): null, systematic mutation set PMID:23552365; null, systematic mutation set, hypersensitive; unable to grow in the presence of 1% n-butanol; butanol sensitivity index (BSI) > 10 PMID:23552365
- CCR4 (CCR4-NOT core exoribonuclease subunit CCR4): null, systematic mutation set, able to grow but to lower density; n-butanol sensitivity index (BSI) between 2 and 10 PMID:23552365
- MGM1 (dynamin-related GTPase MGM1): null, systematic mutation set, able to grow but to lower density; n-butanol sensitivity index (BSI) between 2 and 10 PMID:23552365
- SLS1 (Sls1p): null, systematic mutation set, able to grow but to lower density; n-butanol sensitivity index (BSI) between 2 and 10 PMID:23552365
- SNT309 (Snt309p): null, systematic mutation set PMID:23552365; null, systematic mutation set, hypersensitive; unable to grow in the presence of 1% n-butanol; butanol sensitivity index (BSI) > 10 PMID:23552365
- RPS8A (40S ribosomal protein eS8 RPS8A): null, systematic mutation set, able to grow but to lower density; n-butanol sensitivity index (BSI) between 2 and 10 PMID:23552365
- RRG7 (Rrg7p): null, systematic mutation set, able to grow but to lower density; n-butanol sensitivity index (BSI) between 2 and 10 PMID:23552365
- OPI9 (Dubious open reading frame; unlikely to encode a functional protein, based on available experimental and comparative sequence data; partially overlaps the verified ORF VRP1/YLR337C): null, systematic mutation set, hypersensitive; unable to grow in the presence of 1% n-butanol; butanol sensitivity index (BSI) > 10 PMID:23552365
- OPI10 (Opi10p): null, systematic mutation set, able to grow but to lower density; n-butanol sensitivity index (BSI) between 2 and 10 PMID:23552365
- NKP2 (Nkp2p): null, systematic mutation set PMID:23552365; null, systematic mutation set, hypersensitive; unable to grow in the presence of 1% n-butanol; butanol sensitivity index (BSI) > 10 PMID:23552365
- FCY22 (purine-cytosine permease): null, systematic mutation set, able to grow but to lower density; n-butanol sensitivity index (BSI) between 2 and 10 PMID:23552365
- SSQ1 (Hsp70 family ATPase SSQ1): null, systematic mutation set, able to grow but to lower density; n-butanol sensitivity index (BSI) between 2 and 10 PMID:23552365
- TDA9 (Tda9p): null, systematic mutation set, able to grow but to lower density; n-butanol sensitivity index (BSI) between 2 and 10 PMID:23552365
- YKE2 (tubulin-binding prefolding complex subunit YKE2): null, systematic mutation set, able to grow but to lower density; n-butanol sensitivity index (BSI) between 2 and 10 PMID:23552365
- PIM1 (ATP-dependent Lon protease PIM1): null, systematic mutation set, able to grow but to lower density; n-butanol sensitivity index (BSI) between 2 and 10 PMID:23552365
- UCC1 (Ucc1p): null, systematic mutation set PMID:23552365; null, systematic mutation set, hypersensitive; unable to grow in the presence of 1% n-butanol; butanol sensitivity index (BSI) > 10 PMID:23552365
- SNF8 (ESCRT-II subunit protein SNF8): null, systematic mutation set PMID:23552365; null, systematic mutation set, hypersensitive; unable to grow in the presence of 1% n-butanol; butanol sensitivity index (BSI) > 10 PMID:23552365
- YGL188C-A (uncharacterized protein): null, systematic mutation set, hypersensitive; unable to grow in the presence of 1% n-butanol; butanol sensitivity index (BSI) > 10 PMID:23552365
- PRO2 (glutamate-5-semialdehyde dehydrogenase): null, systematic mutation set, able to grow but to lower density; n-butanol sensitivity index (BSI) between 2 and 10 PMID:23552365
- SHE4 (She4p): null, systematic mutation set PMID:23552365; null, systematic mutation set, hypersensitive; unable to grow in the presence of 1% n-butanol; butanol sensitivity index (BSI) > 10 PMID:23552365
- VMA22 (Vma22p): null, systematic mutation set PMID:23552365; null, systematic mutation set, hypersensitive; unable to grow in the presence of 1% n-butanol; butanol sensitivity index (BSI) > 10 PMID:23552365
- VPS15 (ubiquitin-binding serine/threonine protein kinase VPS15): null, systematic mutation set PMID:23552365; null, systematic mutation set, hypersensitive; unable to grow in the presence of 1% n-butanol; butanol sensitivity index (BSI) > 10 PMID:23552365
- TRP3 (bifunctional anthranilate synthase/indole-3-glycerol-phosphate synthase): null, systematic mutation set, able to grow but to lower density; n-butanol sensitivity index (BSI) between 2 and 10 PMID:23552365
- SPF1 (ion-transporting P-type ATPase SPF1): null, systematic mutation set, able to grow but to lower density; n-butanol sensitivity index (BSI) between 2 and 10 PMID:23552365
- AGP2 (Agp2p): null, systematic mutation set, able to grow but to lower density; n-butanol sensitivity index (BSI) between 2 and 10 PMID:23552365
- HTL1 (Htl1p): null, systematic mutation set PMID:23552365; null, systematic mutation set, hypersensitive; unable to grow in the presence of 1% n-butanol; butanol sensitivity index (BSI) > 10 PMID:23552365
- VRP1 (Vrp1p): null, systematic mutation set PMID:23552365; null, systematic mutation set, hypersensitive; unable to grow in the presence of 1% n-butanol; butanol sensitivity index (BSI) > 10 PMID:23552365
- ATP15 (F1F0 ATP synthase subunit epsilon): null, systematic mutation set, able to grow but to lower density; n-butanol sensitivity index (BSI) between 2 and 10 PMID:23552365
